# PMC2577715__F15

Organism: Homo sapiens
Source: Harmonizome dataset PFOCR Pathway Figure Associations 2024
Set type: pathway
Association: protein-pathway associations extracted from figures in published literature
Measurement: association by literature curation

Notch, Wnt, and SHH signaling pathways (Pathway Figure Optical Character Recognition, )

Genes (7):
APC CTNNB1 GLI1 GLI2 GLI3 SHH SMO

Study: PMC2577715
Link: https://pfocr.wikipathways.org/figures/PMC2577715__F15.html
